GO term: positive regulation of cell cycle
Species: Gallus gallus
Database: Gene Ontology annotations
Description: Any process that activates or increases the rate or extent of progression through the cell cycle.
Identifier: GO:0045787
Synonyms: positive regulation of cell cycle progression; positive regulation of progression through cell cycle; up regulation of progression through cell cycle; up-regulation of progression through cell cycle; upregulation of progression through cell cycle
Parent terms: is a positive regulation of cellular process; is a regulation of cell cycle
Regulates: positively regulates cell cycle
Child terms with annotated genes: positive regulation of mitotic cell cycle (59); positive regulation of meiotic cell cycle (11); positive regulation of cell cycle process (131)
Aspect: biological process
Evidence codes: IEA electronic annotation; ISS sequence or structural similarity

Genes annotated directly (2):
- TBX3 (T-box transcription factor 3): involved in, IEA; ISS
- TGFB2 (transforming growth factor beta 2): involved in, IEA; ISS

Genes annotated directly: involved in, IEA (16):
RPS15A ANKRD17 SLC6A4 STOX1 GATA4 IL10 RAD23A TRIM32 CCPG1 CALR C6orf89 LRP6 MSX1 ZPR1 RARA PROX1

Further genes annotated to more specific terms (147):
KAT2B, GIPC1, MAPK15, MAP10, INSR, MAD2L1BP, HES1, RGCC, CSPP1, USP2, CCND2, PDGFRB, DUSP3, HSF1, ADAM17, E2F8, CPSF3, NKX3-1, CDC14B, HSP90AA1, EXOC7, HNRNPU, TBX2, RBM46, DDX11,
BUB1, PAF1, ASNS, FEN1, SMOC2, RRM2B, RB1, HSF3, KIF20B, TGFA, USP22, DYNC1LI1, SASS6, ATAD5, EDN3, SLF1, WNK1, FAM83D, CDC16, RPS6KB1, PLCB1, STIL, KMT2E, MAPK11, RCC1,
RAB11A, RRM2, NDC80, FBXO5, RACGAP1, CUL3, GLI1, EIF4G1, RDX, LRP5, CDC73, PRKCA, CDC6, RAD18, MAD2L1, RAD51AP1, MDM2, KIF14, CXCR5, NSFL1C, GEN1, DBF4B, STRA8, CDC23, CD28,
STXBP4, NUP62CL, NUMA1, INO80, SMC6, CCND1, NCAPG2, ADAMTS1, NPM2, CCDC57, POC1B, PRKCE, ANAPC7, PKP3, MTBP, CDC25A, RPTOR, SIRT2, VPS4B, BECN1, CDC14A, EPGN, NCAPG, FGF10, CCND3,
SPAST, RAD51B, IGF2, DRD2, MEIOC, RAB11FIP3, SSTR5, ATRX, SKA3, LSM11, CDC42, CEP120, IGF1, PLSCR1, E2F7, RRM1, DTL, LGMN, NSMCE2, MEIS2, UBXN2B, CENPJ, KLHL18, ECT2, XRCC3,
CIT, SMC5, ANAPC5, BTC, SMC4, DBF4, CCNE1, EGF, TTL, EREG, ARF6, ROCK2, DYRK3, DYNC1H1, FOXA1, LSM10, TPR, NPR2, RAD21, RCC2, PLK1, YTHDC2
